Hippo signaling pathway
Caenorhabditis elegans, WormEnrichr library KEGG 2019

Set type: genes taking part in a curated pathway

Genes (13):
wts-1, mob-3, max-2, mob-2, sav-1, cdh-1, yap-1, frm-7, mob-1, pak-1, egl-44, cst-2, cst-1
